# extracellular ligand-gated monoatomic ion channel activity

Organism: Canis lupus familiaris
Source: Gene Ontology annotations
Aspect: molecular function
Evidence codes: IEA electronic annotation; ISS sequence or structural similarity

Enables the transmembrane transfer of an ion by a channel that opens when a specific extracellular ligand has been bound by the channel complex or one of its constituent parts.

Genes annotated directly (1):
- TRPV1 (transient receptor potential cation channel subfamily V member 1): enables, IEA; ISS

Genes annotated directly: enables, IEA (45):
- GABRA1 (gamma-aminobutyric acid type A receptor subunit alpha1)
- GLRA2 (glycine receptor alpha 2)
- GABRA5 (gamma-aminobutyric acid type A receptor subunit alpha5)
- GLRA1 (glycine receptor alpha 1)
- CHRNA7 (cholinergic receptor nicotinic alpha 7 subunit)
- GABRG3 (gamma-aminobutyric acid type A receptor subunit gamma3)
- GABRA4 (gamma-aminobutyric acid type A receptor subunit alpha4)
- CHRNA6 (cholinergic receptor nicotinic alpha 6 subunit)
- CHRNA1 (cholinergic receptor nicotinic alpha 1 subunit)
- LOC488101 (5-hydroxytryptamine receptor 3C-like)
- GABRR2 (gamma-aminobutyric acid type A receptor subunit rho2)
- CHRNE (cholinergic receptor nicotinic epsilon subunit)
- HTR3A (5-hydroxytryptamine receptor 3A)
- CHRNA4 (cholinergic receptor nicotinic alpha 4 subunit)
- ZACN (zinc activated ion channel)
- GABRA6 (gamma-aminobutyric acid type A receptor subunit alpha6)
- GABRB1 (gamma-aminobutyric acid type A receptor subunit beta1)
- GABRE (gamma-aminobutyric acid type A receptor subunit epsilon)
- HTR3C (5-hydroxytryptamine receptor 3C)
- GABRQ (gamma-aminobutyric acid type A receptor subunit theta)
- CHRNB3 (cholinergic receptor nicotinic beta 3 subunit)
- CHRNA2 (cholinergic receptor nicotinic alpha 2 subunit)
- GABRA2 (gamma-aminobutyric acid type A receptor subunit alpha2)
- CHRNB4 (cholinergic receptor nicotinic beta 4 subunit)
- CHRND (cholinergic receptor nicotinic delta subunit)
- GABRD (gamma-aminobutyric acid type A receptor subunit delta)
- CHRNB1 (cholinergic receptor nicotinic beta 1 subunit)
- GABRA3 (gamma-aminobutyric acid type A receptor subunit alpha3)
- CHRNG (cholinergic receptor nicotinic gamma subunit)
- GABRG1 (gamma-aminobutyric acid type A receptor subunit gamma1)
- HTR3E
- CHRNA9 (cholinergic receptor nicotinic alpha 9 subunit)
- GABRB3 (gamma-aminobutyric acid type A receptor subunit beta3)
- HTR3B (5-hydroxytryptamine receptor 3B)
- GLRA3 (glycine receptor alpha 3)
- CHRNA10 (cholinergic receptor nicotinic alpha 10 subunit)
- GABRP (gamma-aminobutyric acid type A receptor subunit pi)
- GABRB2 (gamma-aminobutyric acid type A receptor subunit beta2)
- GLRA4 (glycine receptor alpha 4)
- GABRG2 (gamma-aminobutyric acid type A receptor subunit gamma2)
- CHRNA5 (cholinergic receptor nicotinic alpha 5 subunit)
- GLRB (glycine receptor beta)
- CHRNA3 (cholinergic receptor nicotinic alpha 3 subunit)
- CHRNB2 (cholinergic receptor nicotinic beta 2 subunit)
- LOC478649 (5-hydroxytryptamine receptor 3C-like)

Further genes annotated to more specific terms (23):
- GRIA1 (glutamate ionotropic receptor AMPA type subunit 1)
- GRIA2 (glutamate ionotropic receptor AMPA type subunit 2)
- GRIA3 (glutamate ionotropic receptor AMPA type subunit 3)
- GRIA4 (glutamate ionotropic receptor AMPA type subunit 4)
- GRID1 (glutamate ionotropic receptor delta type subunit 1)
- GRID2 (glutamate ionotropic receptor delta type subunit 2)
- GRIK2 (glutamate ionotropic receptor kainate type subunit 2)
- GRIK3 (glutamate ionotropic receptor kainate type subunit 3)
- GRIK5 (glutamate ionotropic receptor kainate type subunit 5)
- GRIN1 (glutamate ionotropic receptor NMDA type subunit 1)
- GRIN2A (glutamate ionotropic receptor NMDA type subunit 2A)
- GRIN2B (glutamate ionotropic receptor NMDA type subunit 2B)
- GRIN2C (glutamate ionotropic receptor NMDA type subunit 2C)
- GRIN2D (glutamate ionotropic receptor NMDA type subunit 2D)
- GRIN3A (glutamate ionotropic receptor NMDA type subunit 3A)
- GRIN3B (glutamate ionotropic receptor NMDA type subunit 3B)
- P2RX1 (purinergic receptor P2X 1)
- P2RX2 (purinergic receptor P2X 2)
- P2RX3 (purinergic receptor P2X 3)
- P2RX4 (purinergic receptor P2X 4)
- P2RX5 (purinergic receptor P2X 5)
- P2RX6 (purinergic receptor P2X 6)
- P2RX7 (purinergic receptor P2X 7)

Identifier: GO:0005230
Parent terms: is a ligand-gated monoatomic ion channel activity
Child terms with annotated genes: excitatory extracellular ligand-gated monoatomic ion channel activity (30); inhibitory extracellular ligand-gated monoatomic ion channel activity (5); transmitter-gated monoatomic ion channel activity (58)
